# TRABD2B

Organism: Homo sapiens
Source: miEAA, NPInter mature

microRNAs (11):
hsa-miR-497-3p, hsa-miR-424-3p, hsa-miR-503-5p, hsa-miR-16-1-3p, hsa-miR-9-3p, hsa-miR-107, hsa-miR-103a-2-5p, hsa-miR-6838-5p, hsa-miR-15b-3p, hsa-miR-15a-3p, hsa-miR-195-3p
